# preribosome binding

Organism: Bos taurus
Source: Gene Ontology annotations
Aspect: molecular function
Evidence codes: IBA biological aspect of ancestor; IEA electronic annotation; ISS sequence or structural similarity

Binding to a preribosome.

Genes annotated directly (6):
- ZNF593 (zinc finger protein 593): enables, IEA
- AFG2B (AFG2 AAA ATPase homolog B): enables, ISS; IEA
- CINP (cyclin dependent kinase 2 interacting protein): enables, ISS
- TMA16 (translation machinery associated 16 homolog): enables, ISS
- ZNF622 (zinc finger protein 622): enables, IBA; IEA
- GTPBP4 (GTP binding protein 4): enables, IEA

Identifier: GO:1990275
Parent terms: is a ribonucleoprotein complex binding
